Organism: Mus musculus
Source: Alliance of Genome Resources disease annotations
Evidence codes: IEA electronic annotation

Associated genes (1):
- Kcna2 (potassium voltage-gated channel, shaker-related subfamily, member 2): implicated via orthology, IEA based on KCNA2 (Hsa)

Disease: developmental and epileptic encephalopathy 32
A developmental and epileptic encephalopathy characterized by seizure onset between 5 and 17 months of age resulting in residual neurologic deficits; in some patients seizures may remit or respond to drug treatment, and that has material basis in heterozygous mutation in the KCNA2 gene on chromosome 1p13.
Identifier: DOID:0080416
Synonyms: DEE32; early infantile epileptic encephalopathy 32; EIEE32; KCNA2-related condition; KCNA2-related disorder
Parent terms: is a early infantile epileptic encephalopathy; is a autosomal dominant disease; is a developmental and epileptic encephalopathy
